Disease: autosomal dominant nonsyndromic deafness 25
Species: Danio rerio
Database: Alliance of Genome Resources disease annotations
Description: An autosomal dominant nonsyndromic deafness that is characterized by postlingual onset in the second-sixth decade of life with high frequency progressive hearing loss and has material basis in mutation in the SLC17A8 gene on chromosome 12q23.
Identifier: DOID:0110555
Synonyms: autosomal dominant deafness 25; AUTOSOMAL DOMINANT NONSYNDROMIC HEARING LOSS 25; DFNA25; SLC17A8-RELATED CONDITION
Parent terms: is a autosomal dominant nonsyndromic deafness
Evidence codes: IEA electronic annotation

Associated genes (2):
- slc17a8 (solute carrier family 17 member 8): implicated via orthology, IEA based on SLC17A8 (Hsa), Slc17a8 (Mmu)
- trpv4 (transient receptor potential cation channel, subfamily V, member 4): implicated via orthology, IEA based on Trpv4 (Mmu)
